Organism: Homo sapiens
Source: Enrichr library Elsevier Pathway Collection
Set type: genes taking part in a curated pathway
Resource: http://www.transgene.ru/disease-pathways/

Genes (14):
- CCL17 (C-C motif chemokine ligand 17)
- CCL20 (C-C motif chemokine ligand 20)
- CCL22 (C-C motif chemokine ligand 22)
- CCL28 (C-C motif chemokine ligand 28)
- CCL5 (C-C motif chemokine ligand 5)
- CSF2 (colony stimulating factor 2)
- CXCL8 (C-X-C motif chemokine ligand 8)
- FGF2 (fibroblast growth factor 2)
- IL10 (interleukin 10)
- IL5 (interleukin 5)
- LGALS1 (galectin 1)
- PDCD1LG2 (programmed cell death 1 ligand 2)
- TGFB1 (transforming growth factor beta 1)
- TNF (tumor necrosis factor)

Set: Hodgkin and Reed-Sternberg Cells in Hodgkin Lymphoma
